Organism: Homo sapiens
Source: Human Protein Atlas

Genes (7):
- ACSL4 (acyl-CoA synthetase long chain family member 4)
- AMMECR1 (AMMECR nuclear protein 1)
- COL4A3 (collagen type IV alpha 3 chain)
- COL4A4 (collagen type IV alpha 4 chain)
- COL4A5 (collagen type IV alpha 5 chain)
- KCNE5 (potassium voltage-gated channel subfamily E regulatory subunit 5)
- MYH9 (myosin heavy chain 9)

Gene class: Alport syndrome
